GO term: acetate biosynthetic process
Species: Homo sapiens
Database: Gene Ontology annotations
Description: The chemical reactions and pathways resulting in the formation of acetate, the anion of acetic acid.
Identifier: GO:0019413
Synonyms: acetate anabolism; acetate biosynthesis; acetate formation; acetate synthesis
Parent terms: is a acetate metabolic process; is a monocarboxylic acid biosynthetic process
Aspect: biological process
Evidence codes: IEA electronic annotation

Genes annotated directly (2):
- ACSS1 (acyl-CoA synthetase short chain family member 1): involved in, IEA
- ACSS2 (acyl-CoA synthetase short chain family member 2): involved in, IEA
